Organism: Homo sapiens
Source: miEAA, GO Annotations indirect mature

microRNAs (190):
hsa-miR-4793-3p, hsa-miR-372-3p, hsa-miR-766-3p, hsa-miR-4696, hsa-miR-3159, hsa-miR-16-1-3p, hsa-miR-124-3p, hsa-miR-518a-5p, hsa-miR-379-3p, hsa-miR-520e-3p, hsa-miR-647, hsa-miR-5700, hsa-miR-190b-5p, hsa-miR-520c-3p, hsa-miR-374b-3p, hsa-miR-3661, hsa-miR-1-3p, hsa-miR-4487, hsa-miR-302e, hsa-miR-548ax, hsa-miR-20b-5p, hsa-miR-15a-5p, hsa-miR-4275, hsa-miR-6731-5p, hsa-miR-129-5p,
hsa-miR-4695-5p, hsa-miR-6826-3p, hsa-miR-302b-3p, hsa-miR-4495, hsa-miR-19a-3p, hsa-miR-215-5p, hsa-miR-658, hsa-miR-4715-5p, hsa-miR-4720-3p, hsa-miR-520h, hsa-miR-4791, hsa-miR-665, hsa-miR-192-5p, hsa-miR-29b-2-5p, hsa-miR-6832-3p, hsa-miR-548az-5p, hsa-miR-3160-3p, hsa-miR-1207-5p, hsa-miR-877-3p, hsa-miR-6834-3p, hsa-miR-25-3p, hsa-miR-527, hsa-miR-6849-3p, hsa-miR-93-5p, hsa-miR-6512-3p,
hsa-miR-3125, hsa-miR-6868-3p, hsa-miR-6722-3p, hsa-miR-4263, hsa-miR-26b-5p, hsa-miR-8063, hsa-miR-6842-3p, hsa-miR-425-5p, hsa-miR-106a-5p, hsa-miR-29b-1-5p, hsa-miR-548e-5p, hsa-miR-302d-3p, hsa-miR-32-5p, hsa-miR-6840-3p, hsa-miR-519d-3p, hsa-miR-583, hsa-miR-3117-5p, hsa-miR-520a-3p, hsa-miR-4327, hsa-miR-7703, hsa-miR-802, hsa-miR-4755-5p, hsa-miR-6875-3p, hsa-miR-646, hsa-miR-5584-3p,
hsa-miR-558, hsa-miR-3916, hsa-miR-500a-3p, hsa-miR-4778-3p, hsa-miR-1237-3p, hsa-miR-520g-3p, hsa-miR-520b-3p, hsa-miR-25-5p, hsa-miR-155-5p, hsa-miR-451b, hsa-miR-1277-5p, hsa-miR-138-1-3p, hsa-miR-5011-5p, hsa-miR-6822-5p, hsa-miR-576-3p, hsa-miR-6776-3p, hsa-miR-4524b-5p, hsa-miR-380-3p, hsa-miR-367-3p, hsa-miR-7-1-3p, hsa-miR-4763-3p, hsa-miR-6499-3p, hsa-miR-195-5p, hsa-miR-1248, hsa-miR-16-5p,
hsa-miR-140-5p, hsa-miR-92a-3p, hsa-miR-375-3p, hsa-miR-126-3p, hsa-miR-5691, hsa-miR-563, hsa-miR-631, hsa-miR-3940-3p, hsa-miR-497-5p, hsa-miR-190a-3p, hsa-miR-3175, hsa-miR-190a-5p, hsa-miR-6805-3p, hsa-miR-31-5p, hsa-miR-486-3p, hsa-miR-503-5p, hsa-miR-548ao-5p, hsa-miR-4799-5p, hsa-miR-186-5p, hsa-miR-4722-5p, hsa-miR-6721-5p, hsa-miR-455-3p, hsa-miR-20a-5p, hsa-miR-211-5p, hsa-miR-3201,
hsa-miR-3121-3p, hsa-miR-204-5p, hsa-miR-6859-5p, hsa-miR-1236-3p, hsa-miR-548t-5p, hsa-miR-126-5p, hsa-miR-31-3p, hsa-miR-4662a-5p, hsa-miR-30b-5p, hsa-miR-589-3p, hsa-miR-602, hsa-miR-424-5p, hsa-miR-4524a-5p, hsa-miR-132-3p, hsa-miR-106b-5p, hsa-miR-452-3p, hsa-miR-17-5p, hsa-miR-222-3p, hsa-miR-520f-3p, hsa-miR-377-5p, hsa-miR-320a-3p, hsa-miR-222-5p, hsa-miR-194-5p, hsa-miR-1289, hsa-miR-5006-3p,
hsa-miR-6805-5p, hsa-miR-1914-5p, hsa-miR-302a-3p, hsa-miR-373-3p, hsa-miR-411-3p, hsa-miR-4796-3p, hsa-miR-7-2-3p, hsa-miR-4768-3p, hsa-miR-6885-3p, hsa-miR-103a-3p, hsa-miR-508-5p, hsa-miR-92b-3p, hsa-miR-6838-5p, hsa-miR-520d-3p, hsa-miR-6165, hsa-miR-6516-5p, hsa-miR-6086, hsa-miR-5585-5p, hsa-miR-576-5p, hsa-miR-545-3p, hsa-miR-363-3p, hsa-miR-8085, hsa-miR-6720-5p, hsa-miR-623, hsa-miR-1277-3p,
hsa-miR-15b-5p, hsa-miR-487a-3p, hsa-miR-767-5p, hsa-miR-4668-3p, hsa-miR-4804-3p, hsa-miR-3684, hsa-miR-335-5p, hsa-miR-4433b-3p, hsa-miR-4686, hsa-miR-526b-3p, hsa-miR-302c-3p, hsa-miR-19b-3p, hsa-miR-1909-3p, hsa-miR-380-5p, hsa-miR-185-5p

microRNA set: stem cell factor receptor binding (GO:0005173)
